Organism: Homo sapiens
Source: Harmonizome dataset CTD Gene-Disease Associations (part 1 of 2)
Set type: disease
Association: gene-disease associations by manual literature curation
Measurement: association by literature curation

Genes (4564):
IGF2R, ADRA2B, PCSK5, AFF4, STRA6, SCNN1B, SCNN1A, PTHLH, CRISPLD2, IL13, SOD2, CRHR2, CLEC4E, CLEC4D, PRKDC, KLF2, TNF, INSR, ACE, SCGB1A1, PDGFRA, MMP8, PDGFA, GSTO1, IRX5,
IRX1, IRX3, IRX2, VEGFA, LDHC, THAS, PTGS2, MPO, SFTPB, TGFB1, UCN3, LILRB3, HIF1A, CCN2, FOXA2, ADRB2, NKX2-1, KIT, A2M, IGF1R, BST1, SERPINA1, SPRY2, PTH1R, CXCL8,
IL1B, IL6, BAX, ICAM1, BCL2, IL4, CAT, CCL2, CSF2, NOS2, VCAM1, MMP9, TP53, IL10, CCL3, CASP3, FGF2, SOD1, MAPK3, NFKBIA, JUN, HMOX1, CDKN1A, IL1A, IFNG,
GSR, EGR1, COL1A1, MAPK1, CD44, FN1, CXCL1, DDIT3, FAS, BCL2L1, AKT1, F3, GSTP1, EGFR, GSTM1, HSPA1A, FOS, CXCL2, SPP1, CASP9, MMP2, RELA, ATF3, CXCL10, IL2,
DUSP1, IL12B, SERPINE1, HSPA5, NOS3, CCL5, CYCS, PARP1, PCNA, NQO1, GCLC, MAPK8, MYC, TNFSF10, G6PD, STAT1, TIMP1, NFKB1, ALB, GADD45A, IL5, CCNB1, CCND1, CASP8, CEBPB,
GPX1, PPARG, NR3C1, HSPB1, H2AX, S100A4, CYP1A1, HSPD1, CLU, CD14, BID, APP, GCLM, MAP3K5, XBP1, GDF15, LCN2, EDN1, BIRC5, IGFBP3, PECAM1, CAV1, PTGS1, NFE2L2, MAPK9,
GSTT1, CYP1B1, STAT3, HSPA8, JUNB, CDH1, SNCA, GPX2, BBC3, ADM, CASP4, BIRC3, MCL1, CDKN1B, CCNA2, TNFRSF1A, MMP3, GSK3B, MDM2, PDGFRB, HBEGF, CASP2, GPX3, MAPK14, MMP1,
CYP2E1, TNFAIP3, OGG1, TAC1, CASP6, CASP7, BAD, BDNF, APOE, NR4A1, ACTA2, ABCC1, CCL4, AGT, TFRC, C3, LDLR, PMAIP1, IER3, XIAP, RRM2, TXNRD1, SRXN1, FYN, TNFRSF10B,
CCL20, CD86, CASP1, ARG2, NOX4, GFAP, THBD, IL18, AREG, PRKCB, PHGDH, CXCR4, CCL11, PLAUR, FASLG, ACTB, CCNG1, TXN, LITAF, CXCL5, ANXA1, CCNB2, FOSL1, S100A9, NGF,
SELP, EDNRB, CHEK2, IL1RN, IGF1, KLF4, ATF2, PLAU, YWHAE, CREB1, SGK1, RAD51, CDK1, EEF2, ABCB1, MT2A, PTK2, INHBA, BTG2, MAPT, LTF, MT3, CCNA1, ID2, ALDH3A1,
CTNNB1, TLR2, BCL2L11, PRDX1, SLC7A11, CFLAR, IRS1, CH25H, SERPINB2, KRT8, SQSTM1, IGFBP5, CCL7, HSP90AA1, SPARC, CXCL12, COL3A1, INSIG1, GAPDH, BAK1, PLAT, GSN, HSP90B1, G0S2, CCNE1,
SPHK1, NDRG1, TLR4, CALR, TNFRSF1B, ARG1, NUPR1, XDH, VIM, MMP13, UBE2C, EIF2AK3, TRIB3, IL1R2, IFITM1, HMGCS1, MGMT, OLR1, KRT18, CYBA, ATF4, LEP, MUC5AC, TGFA, ATM,
RB1, F2R, CYP1A2, ODC1, CKM, TK1, TF, AQP3, CTH, CRP, SOD3, BMP4, MAP2K1, PRC1, FDFT1, CYP3A4, IL1R1, CDKN2A, FGG, SLC11A2, EGR2, COL1A2, POR, CCL19, PPP1R15A,
ATP1A1, IFIT1, PRKCD, CP, TOP2A, CKB, BCL6, GJA1, BHLHE40, CCR2, SLC1A2, CEBPD, PDGFB, TSC22D3, CRYAB, BNIP3, XRCC1, MT1A, PLA2G4A, RAF1, IFRD1, S100A8, E2F1, GPNMB, CDC25A,
CTSB, CDC20, SFTPC, CDK2, PHLDA2, GDNF, THBS1, ALDH1A1, CALCA, CDKN1C, CLDN1, GADD45B, NCF2, CSF1, DDIT4, TAGLN, NDRG2, TIMP2, FKBP5, POU5F1, MEF2C, GSTA1, SLC7A5, ANGPTL4, ATP5F1B,
CXCL9, MTHFD2, TXNIP, CSF3, LHB, MYH7, ALDH2, PRDX2, DHRS3, PON1, ABCC3, PRNP, HSF1, VWF, NFKB2, GSTA4, SOCS3, CCR5, SERPINA3, NOS1, NCF1, ABCC2, HSPA9, RELB, FBP1,
ANXA4, HRAS, IL2RA, IL7R, RGS2, KDR, ENO1, CCND2, TIMP3, PKM, B2M, HGF, BCL3, EPO, ATF6, GSTM2, IL11, APEX1, SRC, AURKA, ACADM, SOCS1, ABCG2, CYBB, ANXA5,
ENO3, ATF5, CKS2, ACO1, GATA3, TH, TNFRSF12A, FTH1, BIRC2, NUSAP1, AQP1, CDC42, PMP22, FOSB, WNT5A, LPIN1, MYH6, DNMT1, CCN1, SAA3P, BAG3, PSAT1, MAP2K6, PTP4A1, AIFM1,
JAK1, DNAJB4, GAP43, IER5, MGST1, FST, MCM5, SFTPA1, PTGIS, RND3, CD40LG, LOX, GLS, CXCL11, HSPA1B, TGFB2, F2, ISG15, EDNRA, TNC, UNG, CCNG2, FBN1, CTSK, LTA,
GBP2, TGFB3, LMCD1, FBLN1, SELE, PIK3R1, FCGR2B, EPAS1, NEDD9, SLC1A3, IKBKB, CTTN, CXCL3, LIF, BECN1, HMGB2, PPARGC1A, OSM, IL12A, ERBB2, FOXO1, TFAP2A, PLTP, PTPRC, CFB,
SP1, EMP1, TNFRSF11B, BMAL1, ADAMTS1, FCER1G, ANXA2, PRDX6, MSMO1, TUBA1A, MME, MT1X, C1S, TACC3, CAPN2, LMNA, RAC1, CD68, ARHGDIB, SLC40A1, ACTC1, APLNR, INS, ZFP36, SCD,
TERT, SLPI, LTB, PHLDA1, DKK1, TGFBI, CTSD, S100A11, SRGN, ESR1, CFTR, ITGB2, GCH1, MMP14, TGFBR1, MCM10, GPAT3, SPON1, STAT2, CTNND1, CCND3, EGF, CDH13, TP53INP1, REL,
CX3CL1, ETS2, VCAN, LOXL2, IRF9, DCN, NPY, SLC3A2, IRF1, SLFN12L, BRCA1, ACO2, HMGCR, TJP1, ZEB1, AKAP12, ME1, MIF, EIF4EBP1, TNFAIP6, ZBTB16, PPARA, DHCR24, CCL17, CCL22,
ANKRD1, JUND, NFKBIZ, ALOX5AP, LBP, ASPM, LGALS3, RPS6, MARCKSL1, CCR6, KIF23, TRAF2, PLK4, PLK2, COL18A1, EIF5, ABCA1, TOB1, TLR3, HSD11B1, TGFBR2, STAR, PBK, MSH6, EEF1G,
GUCY1B1, CREM, PRKCE, EREG, ITGB5, SFRP2, ACTG2, ERCC1, CDK4, FASN, ITGB1, MX1, HSD11B2, MGP, SMAD7, FSHB, RSAD2, OSMR, EFNB2, FMO5, CENPF, MKI67, ADAMTS4, CKS1B, GEM,
LCK, TNFSF9, HK2, KLF5, UCP1, TMT1A, CD4, FCGR2A, FABP4, UCP2, AKT2, IL33, MAP2K4, DUSP10, DUSP6, HSPE1, CD55, MFGE8, MAP2K2, KEAP1, SLC20A1, TRNP1, LY96, HPRT1, MBP,
DNAJB1, NR2F2, BMP6, IL33R, HMGB1, RGS1, NFKBIE, HMOX2, MAPK10, THY1, MUC1, DUSP2, IL17A, COL4A1, FLT1, CCNE2, POLR1B, PDIA3, NFIL3, CDCA8, ARHGDIA, CTSL, GRN, PER2, SLC30A1,
IDH1, CSF1R, RRAD, SPTAN1, BMP2, BUB1, SFTPD, CHI3L1, EPHX1, DBP, UCHL1, MYD88, DHFR, MYL4, RAMP2, IL15, TJP3, ITGAV, SDC2, ALOX5, CD8A, CAST, TRAF6, FANCD2, DNAJA1,
BUB1B, PRICKLE1, SLC1A5, DUSP4, CDKN2B, RGS16, KIF20A, INA, MB, PLK1, FPR1, KLF9, ATP5F1A, GHR, CDC25B, PER1, WT1, IGFBP2, TYMP, ATP2A2, HSPH1, MELK, TUBA4A, KRAS, S100A6,
TNFSF11, LDHA, CD40, GSTM3, SNAI1, ACP5, SELL, FKBP4, TANK, HDAC1, PDE4B, CD59, P4HA1, ELF3, GLRX, UGT1A6, SHCBP1, SLC16A6, NEFM, PLIN2, APAF1, SCARB1, HSPB8, EFNA1, CPS1,
RHOA, CD52, BSCL2, CLCA1, PTPRG, OCLN, ID3, STIP1, FBXO32, EPHA2, PGF, DNAJB9, SEMA4D, PFKFB3, TIPARP, CSF2RB, TRIB2, CCR3, CD36, JAK2, FGA, LGALS1, MCM2, PKNOX2, DHCR7,
MCAM, CYP11A1, CD83, BNIP3L, PCK2, FDPS, FABP1, NFE2L1, SEPTIN4, THRA, EIF2S1, DIO2, CYP26B1, ANGPT1, SAA1, BDKRB1, NDC80, NFKBIB, MMP7, HSPA6, MAPKAPK2, TGM1, CD69, HAS2, PPBP,
MYO5A, IGFBP4, TMPO, TPM3, GJB2, PLCG1, DNMT3B, HOXA5, IDI1, STAT6, TFPI2, ITGAM, EP300, FOSL2, RHOU, DICER1, GDF10, NHERF1, ALAS1, EZR, CSF3R, NR4A2, ABCC4, RFC3, IRS2,
HOMER1, IFNGR1, MIR21, HSPA1L, ALDH1A3, GCNT2, GLIPR1, TPM1, SOX18, ERBB4, WNT2, IL6ST, SERPINH1, LYN, FGF9, MARCKS, MMP12, PSMC3, CDA, SLC2A2, SOX7, FRAS1, MAOA, PF4, PHLDA3,
LIG1, PDK4, ADORA1, FLRT2, PPID, BMPER, TENT5C, PDK1, PDCD4, ALPL, GADD45G, KLF6, SEC14L3, AGR2, FGF10, COL4A2, GINS1, HEY1, ADIPOR2, SIRT1, CEACAM1, PLD1, ENO2, TBX21, CREBBP,
ITGB4, CDCA3, FHL1, PCDH7, PCK1, PIM1, CIRBP, CDK6, BOK, TPI1, DPYSL2, PRKCA, VCL, DNAJC3, ISYNA1, GSTA3, CDKN3, CYP26A1, POMC, SDC1, PTX3, LIMCH1, TENT5A, TFF2, CHEK1,
MAFF, PDLIM7, GAS1, ITGA5, PPP3CA, ETS1, CYP2C8, CAPN1, ENC1, SLC29A1, RBL2, SLC2A1, RASGRP2, GLUL, FETUB, PSD3, FAM107A, USP18, CAMK4, IVNS1ABP, CYP2S1, CA2, AGER, PIR, DMD,
KPNA2, PRDX3, IGFBP6, SFPQ, NTRK2, H3-3B, PRMT1, SORT1, MACF1, TARS1, STIL, BTG1, ADORA2A, BMP7, SMAD3, ORM1, RGS4, SESN1, ARNT, ALDOA, GRK3, KITLG, XAF1, MYH11, SULT1A1,
CTSS, CHAC1, CAPG, PRL, GSTA2, CHUK, GPAM, DGAT2, PTGR1, CITED2, KCNE4, KCTD12, FZD5, NPR3, DNAJA4, ADAMTS5, OAS1, MBD1, ZYX, HJURP, ACACA, NAMPT, DES, KIF2C, GAL,
ABCC6, NPPB, TRADD, TUBB, SLC16A3, TFF3, ASS1, GRIA1, NME1, PRKCZ, TSLP, NAV2, ID1, ACSL1, MSR1, SDF2L1, COL5A2, TRAF1, SNAI2, SHH, HERPUD1, CDH2, HSP90AB1, GPX4, KRT15,
PKP2, CDH3, SOX9, KRT5, CRABP2, DFFA, PSRC1, AURKB, GRIN2B, FMO1, PTCH1, MAP4, P2RX4, KCNK1, ELN, FLNC, UBE2B, GNAI2, CGREF1, RSRP1, BLNK, NRG1, HSD3B1, BGLAP, TYMS,
AFP, SLC16A1, ATR, S100P, SKP2, DUSP5, BBOX1, HPCAL1, SEMA3C, GBP1, FCHSD2, TCF21, BMP2K, PGD, CEBPA, ACVR1B, SLC2A4, ADIPOQ, NR1I2, ADH1A, INHBB, IL3, NFIX, PERP, LDHB,
DLC1, SOCS2, KRT17, TPX2, CYP2B6, CALM1, H1-2, MAP2K3, S1PR1, GZMA, CD177, FGFR3, JAG1, AR, CNR1, TXN2, ECE1, ERP29, MYBL2, MCM4, S100B, VDAC1, PXDN, JCHAIN, ITGA3,
LRAT, ABHD4, SLC7A7, GPRC5A, E2F3, CYP2F1, ST3GAL1, DUSP8, PRKAA1, NPM1, RARB, G6PC1, XRCC5, ACACB, CEBPG, GUCY1A1, RASD1, GCHFR, MAP4K4, DBF4, CCL8, ALOX12, MMP10, CREB5, MAP3K8,
USP3, NPNT, FABP3, PTGES, BASP1, NPY1R, DAB2, KRT10, TRIB1, FABP7, IRAK2, IFITM3, LAPTM5, SPC25, MT-CO2, KRT19, PIK3CA, IGFBP1, PTPN22, TIMP4, KCNE2, NCF4, VASN, FADD, EGLN3,
IFIT3, SLC4A1, STAT5B, SERINC3, DDB2, DMBT1, BCAR3, BCL10, PHB1, VLDLR, UBASH3B, VNN1, ALCAM, LAMC2, CYP19A1, FGF1, ANXA3, KRT7, KCNJ8, MAP3K6, RBPMS, BMPR2, GPT, MAP3K4, COL15A1,
CXCR2, AQP4, NEK2, RASSF1, F7, CDC25C, ESD, RAC2, MRC1, IL2RB, PDPK1, RORA, CANX, HELLS, DIABLO, STMN1, COL14A1, MATN2, KCNB1, CNTN1, CD70, LY6D, SYT7, IFI16, MICA,
MS4A6A, ATP11A, LDB2, PLA2G7, PTPRCAP, BRAF, NES, RPSA, PTEN, PSMD12, ANP32A, CEP55, CNN1, LAMC1, VTN, GBE1, EIF4A2, CD80, ENPP2, NR1I3, PROS1, SPTBN1, CSTB, E2F8, BAIAP2L1,
PRDM2, MSI2, FGD4, HOXA1, EPOR, VHL, ERCC5, BAMBI, PLS3, SPON2, CCT2, ADRB1, RPS6KB1, ITGA6, SYNPO2, SELENOP, AKR1B10, RIOX2, APOA4, MIS18BP1, IHH, RRM2B, CSRP3, SOX2, EIF2AK2,
TUBB2B, ACHE, MAD2L1, FGF7, ENTPD1, CDC14B, H2BC5, HGD, CCN4, KLF13, CDC6, RAI14, HSPA4, NPPA, APOB, NAT1, CFI, LYZ, CDH11, JUP, CALD1, RPS6KA1, CSRP2, IFIT2, TGM2,
ITPR1, ADCY6, OSR1, CALCRL, MMP11, STEAP1, BMI1, RRM1, ACTG1, NRP1, CTSH, PPL, FHIT, PA2G4, ASNS, TUBB3, HPGD, MCM6, ANTXR1, OGN, GPR137B, ATXN1, PLEC, GOLGA4, MYOF,
ITGA4, LAMB3, NQO2, NTRK1, IDH3A, PDIA4, GGT1, H2AJ, SPATS2L, AIF1L, REG3G, COMMD3, MAP1LC3B, GOT1, S100A10, SLC19A1, FOXP1, IL13RA1, MT1G, LAMP2, NR2F1, NEK6, PFN1, MYL1, PIGR,
ARAF, HNRNPAB, SLC47A1, HHIP, S100A1, ITPR2, PGK1, MAP3K1, RAD50, PLCB1, ARC, CKAP2, DCLK1, GNB1, RHOB, SPAG5, TSC22D1, IER2, ISG20, PTTG1, TMEM97, IFNB1, NTF3, RXRG, BDKRB2,
CD22, LILRB4, CYP3A5, FGFR1, SLC2A3, AGPAT3, MYL2, ERCC4, NOX1, CLIC4, MT1E, NUF2, ANLN, VEGFC, PDIA6, CD9, EIF4E, HMGCS2, GNAS, SLC22A8, HAMP, CBS, ALDOC, CD28, DLX2,
HPX, CD151, APCS, MAL, TNFRSF11A, ENTPD3, BPIFA1, HOXB5, CD3E, UBE2A, MTOR, SERPINC1, HSPA2, CXCR6, CAMK2B, MALAT1, PPARGC1B, ALAD, FGFR2, LPL, EHMT2, EEF1A2, APOH, LY86, CD274,
HAVCR1, PTK2B, SULT2A1, FOXO3, ADAM17, SLC39A8, C1QA, NR1D1, SQLE, MAP1A, HEXIM1, PILRA, EFHD1, DKK3, CST6, CNTF, DPYSL3, RPS6KA2, CDH5, PCOLCE, IRF6, PPP1CB, CYC1, EFNB1, HSD17B7,
COL5A1, IL23A, SLC39A14, MVP, HTRA1, AHR, MUC16, TTR, HP, RBP1, P4HB, GJB1, KLF10, HADH, HIPK2, AXL, ZFP36L1, CD47, PPP2CA, ITGAL, NBL1, XRCC6, GAB1, LRRFIP1, TTN,
SERTAD1, FKBP10, SP4, EIF1AX, PRRC2C, ERN1, DLGAP5, HBP1, ALAS2, MGST2, NEDD4L, AHNAK, TFPI, RUNX1, CD38, MSH2, LRP8, HDAC4, LAMP3, COTL1, ITIH4, MFAP4, CDKN2D, BMF, PML,
OSGIN1, CYP51A1, ACTN2, BRWD1, SMYD3, RTP4, FABP6, EPC1, EHD2, DEPTOR, COPE, ZNF148, COA7, IFI44, COL8A1, TGFBR3, CAPRIN1, RUNX3, IL16, CENPE, XPA, COL6A3, FABP5, KCNMA1, KLHL24,
PGAM1, HMGA1, NFIB, FANCI, AGO2, NLRP3, DHRS2, CBL, SOX11, ZEB2, KLK6, CCL24, MLPH, PLEKHA5, IDS, NR1D2, BIK, APOA1, ARTN, PDHB, DUOX1, HSD17B12, CTF1, CD8B, IFI27,
TPM2, CMBL, POU2F1, TNFRSF10A, SLC22A5, TTK, SLA, PPAN, MR1, TOB2, NUMA1, ATP2A3, MATK, TREM2, PENK, ACLY, CDCA7, PLA1A, CCNC, SLC25A1, HSPA4L, EGR3, MET, FOXN3, RAB27A,
TMTC2, TROAP, PDGFRL, WNT5B, PBX2, SPRY1, SORBS1, NID1, IL10RA, DBN1, KIF22, RARA, EPHX2, ACOD1, DEGS2, FAM171A1, SLC6A4, FZD2, CHAF1A, RRAS2, APLN, RPS27L, HES1, GAD1, ELOVL6,
TAP1, SLC27A2, MCM7, ACTA1, MALT1, CTNND2, CKAP2L, TCF7, EHBP1, PALM2AKAP2, CLIP4, TP53I3, SLC23A2, ENDOG, NME2, ILK, PDE4D, NRIP1, IGSF3, CERS4, MAP4K2, RAC3, MICALL2, CCNT1, G3BP1,
PLD3, FGR, UBE3A, BMP5, ELK3, ATRX, RBP4, SIRPA, WSB1, FOXQ1, BLM, GH1, CFD, SFN, GATM, PON2, ADA, SERPINB5, ADORA3, NCAPG2, RAMP1, PIGA, EIF4A1, SKA1, MRPS18B,
NHERF2, CPM, PELO, COL5A3, EHD1, DEPDC1B, SLC10A1, BCL11A, CD74, ERRFI1, TFAP4, PRRX2, FPR2, IGF2, DPYD, SLC4A4, PTPN6, ANXA6, ATP8B1, FOXA1, SIK1, LAMA3, LAMA5, CFL1, PROC,
GRIN2A, EFHD2, HLA-C, CD81, PLPP2, TGOLN2, TIMM17A, TOLLIP, RHOBTB3, MYOG, PGR, EPCAM, PYCARD, CPT2, EIF2A, NOTCH1, AIF1, CHKA, OLFML3, TNFAIP8, KIF20B, ASPH, GINS2, TRPV1, CBR1,
EFNA4, SYBU, MRPL33, MEFV, RNF32, ADAM10, CPN1, RGS5, KIFC1, MAP7, CKAP4, IGFBP7, AK2, NRGN, NPL, MAP2K7, NDUFA3, H2BC4, TNFAIP2, ADAMTS9, P2RY2, AASS, TSPAN7, SELENOM, CYB5A,
COMT, BTG3, ACKR3, RBM3, FDXR, FADS1, SERPINB8, SERPINB1, FANCC, PPP1R14A, PARD3, KRT13, SMPDL3A, CXCL16, STXBP1, PRKCQ, KRT6A, KAZALD1, RPL34, S1PR5, PLA2G2A, SFRP1, GTSE1, TBXAS1, MYO1B,
TNS1, DLD, ASF1B, HSD17B2, SLK, PLP1, CTNNAL1, PAX8, PROCR, NINJ1, SRM, IL7, CCR7, SLC22A6, MECOM, TRIM31, ACAA2, GSTM5, ABCC5, ERBB3, VPS13D, ASTN2, ZP3, EPHB4, CD2,
FIGN, HIVEP3, KYNU, GRIA2, ABCG1, NR4A3, PLPP3, PLG, CADPS2, SORBS2, PDPN, DLL1, ASCL1, TIPIN, TEF, ARHGEF3, THBS4, BHMT, PPP1R1B, THRB, AKR1B1, ERCC2, UBE2I, STC1, CES3,
AKR1C2, ITGA1, FKBP1B, UBE2L3, F13A1, PPRC1, PLXNA2, LBH, ATXN3, H1-10, SLC26A4, ESM1, BST2, SLCO4C1, CD5, TMEM47, GBP3, IL4R, TSC2, MLH1, SAT1, NPTXR, PAMR1, EBP, FUBP1,
RAD54L, PSAP, OGDH, MEST, SLC16A7, P4HA2, SQOR, SLC67A1, EEF1A1, DAPK1, AGTR1, MCM3, CAMK2A, GUSB, CKMT2, GAMT, CTTNBP2NL, TNXB, GNG4, TRRAP, KCNJ12, EPHB3, CA3, TRIM14, CCDC88A,
PLEK, TEK, HEYL, COX6A2, PLAA, APOM, CAVIN2, CLEC7A, NOP56, TNFSF4, RABGAP1L, MTHFD1L, NTRK3, SAA2, PPM1B, ITGA2, SYNCRIP, TRIP13, FMO3, BRCA2, NR3C2, DPP4, NRCAM, VAV3, CXCR3,
GRINA, SULF1, ATP5F1E, LAMP1, MSLN, ARRB1, TJP2, SDCBP, NPR1, SRSF3, ITGAE, S100A14, GRIA3, MXD1, PLAAT4, NXN, GMNN, ALPK2, SERPINE2, PRICKLE2, RNF213, SETDB2, CNIH3, ITGB3, ATP1B1,
RUNX2, NR5A2, COL6A1, F2RL1, APOD, TNFRSF9, GSTK1, VMP1, VGF, PPAT, MMD, MMUT, VAT1, TACSTD2, NCAPD2, CHRNA4, ADRA1B, ATP7A, PLOD2, ECHS1, EIF5A, XIST, HNRNPC, DCAF8, TM6SF1,
FANCG, PRIM2, ATAD2, HSD17B11, CLIC1, PAPPA, TRAF4, DDR1, TCF7L2, CCPG1, DDC, IKBKG, COX4I1, RCAN1, CYP7A1, TSPO, IL36G, BCL2L15, MRPS27, PRKAR1B, FBXW2, TMEM200A, AKR1C1, PSMB6, UNC5B,
HNRNPU, TM7SF2, BIN1, MAPK13, AK3, EIF3A, FSCN1, NF1, UGT1A1, E2F7, FIGNL1, ST13, COL7A1, GLI2, DDX17, UBD, DGAT1, GPD1, THRSP, CENPA, CCR1, IGSF6, MPZL2, KPNA1, IPO5,
CCNO, APLP1, ERC2, BACE2, QPRT, OXR1, PI4K2B, BAZ2B, UPP1, ECT2, LEF1, ACSS2, PPIB, COL6A2, DSC2, GNA13, AGRN, TWIST1, NET1, STEAP4, NRXN1, LRG1, SLC46A1, CLDN7, BHLHE41,
CYP24A1, EHHADH, CISH, CDO1, DUT, FLRT3, RPRM, SCN3B, SGCB, HIPK3, RUVBL2, KCNE3, LFNG, CCT8, METRNL, YES1, PTPRA, MYH14, PPM1G, SIVA1, FGB, HNF4A, CALU, SYNE1, TPP1,
GPT2, CRIP2, SPSB1, TBL1XR1, SLCO4A1, CASP10, CPNE5, PROZ, APOBEC3C, HLA-F, KLRD1, CDKL5, MAFB, SYP, QSOX1, MT1H, SLC5A3, LPO, PBX1, H2BC21, ETFB, ELAVL1, SLC2A5, TGIF1, RFC1,
AUTS2, NAV3, IPO4, EPSTI1, PATJ, TNFSF14, PCOLCE2, KHDRBS1, TIFA, TSPAN5, FMOD, RACGAP1, CLDN4, IRF7, STOM, RFC5, SHMT2, UBB, KAT2B, ETV5, TREX1, PLA2G2D, SCUBE2, HDAC11, ARFGEF3,
SLC24A4, HAVCR2, STAT5A, LHCGR, LCAT, GATA6, FTL, PBLD, PRTN3, SLC14A2, CLK4, LSS, DLG5, NFE2, BORA, EIF4G3, RFTN1, TSPAN4, ITGAX, TRIM2, NT5DC2, MRAS, ARL6IP5, NIBAN1, KLK1,
LSP1, FOXM1, ZFAND2A, AOX1, ACAT2, RGS3, NBN, WFDC2, CTNNA1, SHMT1, GRPEL1, BSG, PDLIM1, KPNB1, H2AC6, CELF2, CHORDC1, PPM1D, IFI35, RGS17, NDUFA13, TYK2, REV1, ICAM2, RPLP1,
RPS14, RPL21, SLC22A1, SST, TASOR, ANKRD29, PI16, COL4A4, MIR26B, CLEC3B, DCXR, SLCO2A1, LOXL1, RHOC, DIO3, PTAFR, SORL1, HPSE, UBC, HMMR, HDC, MYB, WIF1, NMI, ZFPM1,
SMAD5, DPT, NEK4, MMP16, ST8SIA4, PIPOX, PLXNB2, MICAL2, OAS2, MBD2, SEMA3B, PARVA, NPC2, SPDL1, DST, EGLN1, MED1, NOCT, GFRA1, ATP6V1A, LY6E, TPT1, SDC4, ELK1, VDR,
MUCL1, RAB9B, CYP17A1, UGCG, WEE1, LIPC, MEIS2, LHX2, FXR1, EPHA4, ROR1, TRIM28, FGF12, PMS2, SMTN, EIF4EBP2, FOXJ1, ESPN, EPS8L2, GRB7, GPATCH4, TFEC, ZMYND8, PIM3, USP7,
TPD52L1, CDCA5, TMSB4X, EDN3, MYLIP, AHSG, SMC4, MX2, PNRC1, CROT, SELENOW, MIR150, KCNJ10, PROM2, PDIA2, STING1, LMNB1, CD24, ITGB6, DYNLL1, CIDEC, KIF15, ANGPT2, E2F2, FMO2,
MTF1, TIA1, OAT, RAN, FAM111A, AMIGO2, CSF2RA, MAN2B1, LRIG1, VIPR1, EPHB2, TDRD7, NDUFS3, LTBP4, TRPA1, HEY2, FKBP11, XRCC3, OGT, PDE4DIP, BACH1, SOX17, RPS19, POLD1, MDK,
SELENBP1, LPCAT2, PPP1R13L, HLA-A, TPCN1, IL3RA, COL17A1, HOOK1, VNN3P, MIR34C, NCBP1, AKAP7, PTPRB, NOC3L, TUBA1C, NFATC4, PKIB, CSRNP1, ARPP19, MIR34A, RPA3, MPZL1, CDC27, LPP, MLEC,
CARD10, LRBA, DEFB1, FAM13A, UGDH, BCLAF1, MTUS1, CRHR1, GRB10, TST, TCF19, USP2, RBFOX3, DBNDD1, SLC22A7, CPT1B, ARRB2, COQ8A, GRB2, CYP2D6, PITPNC1, NFYA, MAPKAPK3, ALDH1L2, RASSF4,
CAP2, TRA2A, SLBP, LEPR, COLEC12, NRN1, SNRK, GAS6, SPATA18, ISLR, NSUN2, MANSC1, LCP2, TMEM86A, PUS7, CHRDL1, MYL3, TP53TG1, GRHL3, NOP16, CRYBG1, BCL2A1, FAT1, AHCY, NOLC1,
LUM, PDZK1, PAICS, ITGA2B, LAMB2, MRPL12, BDH2, CD34, PRDM1, PMVK, POLQ, RAB20, RPL32, CD93, MCF2L, IRF8, ZBTB10, FRMD4A, C1QC, SRPK2, SLC2A9, GSTT2, PSMB8, CALB1, SMAD1,
WARS1, TFDP1, TCP1, POLA1, AKAP9, TNFRSF19, GATA2, WDR19, IGSF10, TP53BP2, DDX60, H3-3A, CCL21, NKD2, MRPL20, LIPH, FRMD5, U2AF1, DMXL2, SEMA3E, CYP4F3, IKBIP, BCAN, SULF2, PSMA2,
COL2A1, NRAS, PLAC8, ITGB8, ACAN, GNB2, DDAH2, TRAF3, SEMA5A, CAMP, NEXN, MAPRE1, GJA4, MBNL1, CLTB, RHOBTB1, PAK3, ST3GAL6, NCOA2, PKLR, TRAF3IP3, TOM1L1, KLF16, PYGO2, ADAMTS8

Set: Lung Diseases
Link: http://ctdbase.org/detail.go?type=disease&acc=MESH:D008171
